GO term: transcription coregulator activity
Species: Xenopus laevis
Database: Gene Ontology annotations
Description: A transcription regulator activity that modulates the transcription of specific gene sets via binding to a DNA-binding transcription factor at a specific genomic locus, either on its own or as part of a complex. Coregulators often act by altering chromatin structure and modifications. For example, one class of transcription coregulators modifies chromatin structure through covalent modification of histones. A second class remodels the conformation of chromatin in an ATP-dependent fashion. A third class modulates interactions of DNA-bound DNA-binding transcription factors with other transcription coregulators.
Identifier: GO:0003712
Synonyms: transcription cofactor activity; transcription coreceptor activity; transcriptional co-regulator
Parent terms: is a transcription regulator activity
Child terms with annotated genes: transcription coactivator activity (60); transcription corepressor activity (46)
Aspect: molecular function
Evidence codes: IDA direct assay; IEA electronic annotation; IMP mutant phenotype; ISS sequence or structural similarity

Genes annotated directly (6):
- ddx1.L (DEAD/H-box helicase 1 L homeolog): enables, ISS
- lmo4.2.L (LIM domain only 4, gene 2 L homeolog): enables, IMP PMID:14651938; IEA
- lmo4.2.S (LIM domain only 4, gene 2 S homeolog): enables, ISS; IEA
- med26.L (mediator complex subunit 26 L homeolog): enables, ISS
- ripply3.S (ripply transcriptional repressor 3 S homeolog): enables, IDA PMID:22354841
- zyx.S (zyxin S homeolog): enables, IDA (has input hesx1.L) PMID:18297730

Genes annotated directly: enables, IEA (47):
crebbp.L crebbp.S ep300.L ep300.S lmo4.L lmo4.S med10.L med10.S med11.S med12.L med13.L med13.S med13l.L med13l.S med14.L med15.L med15.S med17.L med18.L med18.S med20.S med22.L med22.S med31.L med4.L
med4.S med6.L med7.L med7.S med8.L med8.S med9.L med9.S nab1.L nab1.S nrip1.L nrip1.S nsd1.L nsd1.S nsd2.L ppargc1a.L ppargc1a.S ppargc1b.L ppargc1b.S pprc1.L supt20h.L supt20h.S

Further genes annotated to more specific terms (99):
arglu1.S, atxn7l3.L, atxn7l3.S, bcl9.L, bcl9.S, bcl9l.L, bcl9l.S, carm1.S, cbfa2t2.L, cbfa2t2.S, cbfa2t3.L, cbfa2t3.S, cbfb.L, cbfb.S, ccnd1.L, cirsr.L, cited2.L, cited4.L, cited4.S, ctbp1.L, ctbp1.S, ctbp2.L, ctbp2l.L, ctbp2l.S, dazap2.S,
dhx9.L, eny2.L, eny2.S, hdac3.S, hsbp1.L, hsbp1.S, kdm1a.L, limd1.L, maml1.L, maml2.L, maml2.S, maml3.S, mcidas.S, mrtfa.S, mrtfb.L, mrtfb.S, mycbp.L, mycbp.S, mysm1.L, ncoa1.L, ncoa1.S, ncoa2.L, ncoa2.S, ncoa3.S, ncoa4.L,
ncoa4.S, ncoa6.S, ncor1.L, ncor1.S, ncor2.S, phf12.L, phf12.S, prmt1.L, prmt1.S, prmt5.S, prmt8.S, rbpms2.S, rcor2.L, runx1t1.L, runx1t1.S, sap18.L, sap18.S, scai.L, scai.S, sfmbt2.S, sfr1.L, sin3a.L, sin3a.S, sin3b.L, sin3b.S,
spen.L, spen.S, sra1.S, sub1.L, sub1.S, tada2a.L, tada2b.L, tada2b.S, tbl1x.L, tbl1xr1.L, tbl1xr1.S, tdrd3.L, tle4.S, trim28.L, trim28.S, usp16.L, wbp2.L, wbp2.S, wbp2nl.L, wbp2nl.S, wtip.S, zmynd11.L, zmynd11.S, zmynd8.S
